GO term: smooth muscle contractile fiber
Species: Canis lupus familiaris
Database: Gene Ontology annotations
Description: The contractile fiber of smooth muscle cells.
Identifier: GO:0030485
Parent terms: is a contractile muscle fiber
Aspect: cellular component
Evidence codes: IEA electronic annotation

Genes annotated directly (2):
- PECAM1 (platelet and endothelial cell adhesion molecule 1): located in, IEA
- ACTA2 (actin alpha 2, smooth muscle): located in, IEA
